Sarcoma
Homo sapiens, DisGeNET, curated associations

UMLS: C1261473
Class: Neoplastic Process

Associated genes (21):
- TP53 (tumor protein p53): score 1.00; CGI, CTD, GENOMICS_ENGLAND; 2 papers
- MDM2 (MDM2 proto-oncogene): score 0.40; CGI; 0 papers
- PIK3CA (phosphatidylinositol-4,5-bisphosphate 3-kinase catalytic subunit alpha): score 0.40; CTD; 1 papers
- SMARCA4 (SWI/SNF related BAF chromatin remodeling complex subunit ATPase 4): score 0.40; CTD; 1 papers
- CIC (capicua transcriptional repressor): score 0.40; CGI; 0 papers
- HRAS (HRas proto-oncogene, GTPase): score 0.39; CGI; 0 papers
- MDM4 (MDM4 regulator of p53): score 0.38; CGI; 0 papers
- PAX3 (paired box 3): score 0.38; CTD; 1 papers
- TNF (tumor necrosis factor): score 0.38; CTD; 4 papers
- RB1 (RB transcriptional corepressor 1): score 0.35; CGI; 0 papers
- CSF2 (colony stimulating factor 2): score 0.33; CTD; 1 papers
- SOX2 (SRY-box transcription factor 2): score 0.33; CTD; 1 papers
- NF1 (neurofibromin 1): score 0.32; CTD; 1 papers
- FLT4 (fms related receptor tyrosine kinase 4): score 0.31; CGI; 0 papers
- IFNG (interferon gamma): score 0.31; CTD; 1 papers
- JUN (Jun proto-oncogene, AP-1 transcription factor subunit): score 0.31; CGI; 0 papers
- MCL1 (MCL1 apoptosis regulator, BCL2 family member): score 0.31; CTD; 1 papers
- MAML3 (mastermind like transcriptional coactivator 3): score 0.31; CTD; 1 papers
- GSTP1 (glutathione S-transferase pi 1): score 0.30; CTD; 1 papers
- PRAME (PRAME nuclear receptor transcriptional regulator): score 0.30; CTD; 1 papers
- ZNF667-AS1 (ZNF667 antisense RNA 1): score 0.30; CTD; 1 papers
